Organism: Homo sapiens
Source: Rat Genome Database disease ontology annotations
Evidence codes: EXP inferred from experiment; IAGP association of genotype and phenotype

Genes annotated directly (1):
- LORICRIN (loricrin cornified envelope precursor protein): EXP from CTD; IAGP from ClinVar; IAGP from OMIM; 3 more

Disease: Vohwinkel Syndrome, Variant Form
Identifier: DOID:9001125
Synonyms: LORICRIN KERATODERMA; Mutilating Keratoderma with Ichthyosis; Vohwinkel Syndrome with Ichthyosis
Parent terms: is a Genetic Skin Diseases
